Organism: Homo sapiens
Source: Harmonizome dataset Sanger Dependency Map Cancer Cell Line Proteomics
Set type: cell line
Association: gene-cell line associations by differential expression of genes across cell lines
Measurement: protein expression by mass spectrometry

Higher abundance (97):
CMIP, CUL2, DNM1, CTU2, FHL1, KANK2, PARD3, NRP1, PARVA, GORASP2, SVIP, BIRC6, SETD1A, GPR132, CSNK2B, CENPB, INTS4, MAVS, ARPC5L, ILK, PGM3, GOSR1, CLIC4, MAP1S, LLGL1,
MYH11, RIC8A, PRODH, ARMC6, MED24, TMX3, PML, VPS26B, RAB18, ACTN1, YTHDC1, PLCB4, MPG, FAHD1, MPST, MYH9, LIMS1, BAZ2A, ARHGAP35, COL1A2, ATL3, DNAJC1, ITCH, TSPYL1, SWAP70,
HEBP1, RAB8B, GLIPR2, EFHD2, ABI1, RRAS2, CTSB, REXO2, GNB1, TGM2, TLN1, TMEM230, TAF7, HELLS, FN1, MORF4L2, RHOG, FKBP1A, ACO1, PURA, TPP1, TLN2, TRIM21, WASF2, HIPK2,
PALM2AKAP2, PACSIN2, TUBB6, DCBLD1, STX5, SCG2, RRBP1, CDCP1, SH2D3C, MYL6, RSU1, ARK2N, DYNLRB1, DLGAP5, SP100, TRAFD1, MGME1, PIR, SEC22B, XTBD1, NEK5, PCF11

Lower abundance (98):
- FGFRL1 (fibroblast growth factor receptor like 1)
- RCCD1 (RCC1 domain containing 1)
- MIB1 (MIB E3 ubiquitin protein ligase 1)
- SYMPK (symplekin scaffold protein)
- LRRC37A5P (leucine rich repeat containing 37 member A5, pseudogene)
- CYP51A1 (cytochrome P450 family 51 subfamily A member 1)
- TNPO3 (transportin 3)
- INPP4A (inositol polyphosphate-4-phosphatase type I A)
- C1orf35 (chromosome 1 open reading frame 35)
- WDR33 (WD repeat domain 33)
- SIDT1 (SID1 transmembrane family member 1)
- LAMA4 (laminin subunit alpha 4)
- POLR1D (RNA polymerase I and III subunit D)
- SSH3 (slingshot protein phosphatase 3)
- ASCL4 (achaete-scute family bHLH transcription factor 4)
- SCAMP3 (secretory carrier membrane protein 3)
- TRAPPC12 (trafficking protein particle complex subunit 12)
- TOMM22 (translocase of outer mitochondrial membrane 22)
- EVPL (envoplakin)
- SIDT2 (SID1 transmembrane family member 2)
- C17orf75 (chromosome 17 open reading frame 75)
- MIR4645 (microRNA 4645)
- TK2 (thymidine kinase 2)
- EPN2 (epsin 2)
- ISLR2 (immunoglobulin superfamily containing leucine rich repeat 2)
- CYGB (cytoglobin)
- MICU1 (mitochondrial calcium uptake 1)
- ALPG (alkaline phosphatase, germ cell)
- ERN2 (endoplasmic reticulum to nucleus signaling 2)
- WDR75 (WD repeat domain 75)
- C8orf33 (chromosome 8 open reading frame 33)
- PGPEP1 (pyroglutamyl-peptidase I)
- RAD51C (RAD51 paralog C)
- HNRNPA2B1 (heterogeneous nuclear ribonucleoprotein A2/B1)
- CBX3 (chromobox 3)
- CBLL1 (Cbl proto-oncogene like 1)
- MIR513A1 (microRNA 513a-1)
- OXNAD1 (oxidoreductase NAD binding domain containing 1)
- OPA3 (outer mitochondrial membrane lipid metabolism regulator OPA3)
- TRUB2 (TruB pseudouridine synthase family member 2)
- ACP6 (acid phosphatase 6, lysophosphatidic)
- CREG1 (cellular repressor of E1A stimulated genes 1)
- SHOC2 (SHOC2 leucine rich repeat scaffold protein)
- AGPAT5 (1-acylglycerol-3-phosphate O-acyltransferase 5)
- STXBP2 (syntaxin binding protein 2)
- GTF2I (general transcription factor IIi)
- GPR180 (G protein-coupled receptor 180)
- MEF2D (myocyte enhancer factor 2D)
- ADO (2-aminoethanethiol dioxygenase)
- CTDP1 (CTD phosphatase 1)
- TMEM98 (transmembrane protein 98)
- NFKBIE (NFKB inhibitor epsilon)
- GNAT2 (G protein subunit alpha transducin 2)
- TMEM160 (transmembrane protein 160)
- MB21D2 (Mab-21 domain containing 2)
- BOLA1 (bolA family member 1)
- IRF3 (interferon regulatory factor 3)
- ACBD6 (acyl-CoA binding domain containing 6)
- ARHGAP30 (Rho GTPase activating protein 30)
- LENG1 (leukocyte receptor cluster member 1)
- LRRK1 (leucine rich repeat kinase 1)
- FAM107B (family with sequence similarity 107 member B)
- SOX6 (SRY-box transcription factor 6)
- POLR3F (RNA polymerase III subunit F)
- HDDC2 (HD domain containing 2)
- GDAP1 (ganglioside induced differentiation associated protein 1)
- EVL (Enah/Vasp-like)
- XPO5 (exportin 5)
- XRCC1 (X-ray repair cross complementing 1)
- CPT2 (carnitine palmitoyltransferase 2)
- ANP32E (acidic nuclear phosphoprotein 32 family member E)
- STRN4 (striatin 4)
- NOL3 (nucleolar protein 3)
- USP9X (ubiquitin specific peptidase 9 X-linked)
- GPATCH11 (G-patch domain containing 11)
- KNOP1 (lysine rich nucleolar protein 1)
- ATPAF1 (ATP synthase mitochondrial F1 complex assembly factor 1)
- UNC13D (unc-13 homolog D)
- POLR2E (RNA polymerase II, I and III subunit E)
- CBX8 (chromobox 8)
- DNAAF10 (dynein axonemal assembly factor 10)
- ALDH3A2 (aldehyde dehydrogenase 3 family member A2)
- NXN (nucleoredoxin)
- BRD8 (bromodomain containing 8)
- UQCC1 (ubiquinol-cytochrome c reductase complex assembly factor 1)
- PDIA4 (protein disulfide isomerase family A member 4)
- KNG1 (kininogen 1)
- CCDC88A (coiled-coil and HOOK domain protein 88A)
- BRD7 (bromodomain containing 7)
- MIX23 (mitochondrial matrix import factor 23)
- FANCI (FA complementation group I)
- GMNN (geminin DNA replication inhibitor)
- NUDCD3 (NudC domain containing 3)
- BAZ1B (bromodomain adjacent to zinc finger domain 1B)
- FLVCR1 (FLVCR choline and heme transporter 1)
- PSME4 (proteasome activator subunit 4)
- LRBA (LPS responsive beige-like anchor protein)
- ATG9A (autophagy related 9A)

Gene list: 8305C
cell line derived from Thyroid Gland Carcinoma Tumour (Cell Model Passports, SIDM00997)
Link: https://cellmodelpassports.sanger.ac.uk/passports/SIDM00997
